# LRCH1

Organism: Homo sapiens
Source: Harmonizome dataset NURSA Protein-Protein Interactions
Set type: interacting protein
Association: protein-protein associations by co-occurrence of proteins in complexes recovered using IP-MS
Measurement: protein complex by immuno-precipitation followed by mass spectrometry

leucine-rich repeats and calponin homology (CH) domain containing 1. This gene encodes a protein with a leucine-rich repeat and a calponin homology domain. Polymorphism in this gene may be associated with susceptibililty to knee osteoarthritis. Alternative splicing results in multiple transcript variants encoding different isoforms. [provided by RefSeq, Mar 2010] (NCBI Entrez Gene Database, 23143)

Genes (2):
- DOCK7 (dedicator of cytokinesis 7)
- DOCK6 (dedicator of cytokinesis 6)

Link: http://www.ncbi.nlm.nih.gov/gene/23143
